# positive regulation of hair follicle development

Organism: Homo sapiens
Source: Harmonizome dataset GO Biological Process Annotations
Set type: biological process
Association: gene-biological process associations from curated gene annotations
Measurement: association by literature curation

Any process that activates or increases the frequency, rate or extent of hair follicle development. (Gene Ontology, GO_0051798)

Genes (9):
MSX2 WNT10B FST HPSE TNF TRADD GAL KRT17 TGFB2

Link: http://amigo.geneontology.org/amigo/term/GO:0051798
